GO term: ribosomal small subunit export from nucleus
Species: Aspergillus nidulans FGSC A4
Database: Gene Ontology annotations
Description: The directed movement of a ribosomal small subunit from the nucleus into the cytoplasm.
Identifier: GO:0000056
Synonyms: ribosomal small subunit export from cell nucleus; ribosomal small subunit export out of nucleus; ribosomal small subunit transport from nucleus to cytoplasm; ribosomal small subunit-nucleus export
Parent terms: is a ribosomal subunit export from nucleus
Aspect: biological process
Evidence codes: IBA biological aspect of ancestor; IEA electronic annotation

Genes annotated directly (4):
- ANIA_04087 (ribosomal 40S subunit protein S3): involved in, IEA
- ANIA_05789 (18S rRNA methyltransferase BUD23): involved in, IBA; IEA
- ANIA_06143 (protein nup82): involved in, IBA; IEA
- ANIA_02210 (ATP-binding cassette family ATPase ARB1): involved in, IEA

Genes annotated directly: involved in, IBA (4):
- ANIA_01401 (exportin CRM1)
- nop9 (RNA-binding RNA processing protein NOP9)
- ANIA_02262 (ribosome biogenesis protein LTV1)
- ANIA_05482 (Ran GTPase)
